# mir92a

Organism: Homo sapiens
Source: Harmonizome dataset GeneRIF Biological Term Annotations
Set type: biological term
Association: gene-biological term associations from literature-supported statements describing functions of genes
Measurement: association by literature curation

Genes (19):
BCL2L11, CCN4, ITGA5, KLF2, KLF4, MIR135B, MIR17, MIR19B1, MIR19B2, MIR20A, MIR21, MIR25, MIR29A, MIR9-2, MIR92A1, MIR92A2, RECK, STAT3, TGFB1
